Organism: Homo sapiens
Source: miEAA, NPInter mature

microRNAs (28):
hsa-miR-130a-3p hsa-miR-130b-3p hsa-miR-152-3p hsa-miR-186-3p hsa-miR-199a-5p hsa-miR-199b-5p hsa-miR-216a-3p hsa-miR-23a-3p hsa-miR-23b-3p hsa-miR-23c hsa-miR-27b-3p hsa-miR-299-3p hsa-miR-301a-3p hsa-miR-301b-3p hsa-miR-3129-5p hsa-miR-328-3p hsa-miR-3529-5p hsa-miR-3666 hsa-miR-3681-3p hsa-miR-375-3p hsa-miR-376a-3p hsa-miR-376b-3p hsa-miR-379-3p hsa-miR-4295 hsa-miR-454-3p
hsa-miR-491-3p hsa-miR-495-3p hsa-miR-5688

microRNA set: AC007879.2
